acyl-CoA dehydrogenase activity
Macaca mulatta, Gene Ontology annotations

Catalysis of the reaction: a 2,3-saturated acyl-CoA + H+ oxidized [electron-transfer flavoprotein] = a (2E)-enoyl-CoA + reduced [electron-transfer flavoprotein].

Identifier: GO:0003995
Synonyms: acyl CoA dehydrogenase activity; acyl coenzyme A dehydrogenase activity; acyl-CoA reductase activity
Parent terms: is a oxidoreductase activity, acting on the CH-CH group of donors, with a flavin as acceptor
Child terms with annotated genes: glutaryl-CoA dehydrogenase activity (1); long-chain fatty acyl-CoA dehydrogenase activity (4); short-chain fatty acyl-CoA dehydrogenase activity (4); very-long-chain fatty acyl-CoA dehydrogenase activity (3); medium-chain fatty acyl-CoA dehydrogenase activity (4)
Aspect: molecular function
Evidence codes: IBA biological aspect of ancestor; IEA electronic annotation

Genes annotated directly (3):
- ACAD10 (acyl-CoA dehydrogenase family member 10): enables, IEA; IBA
- ACAD9 (acyl-CoA dehydrogenase family member 9): enables, IBA; IEA
- ACAD11 (acyl-CoA dehydrogenase family member 11): enables, IBA; IEA

Genes annotated directly: enables, IEA (8):
ACAD8, ACADL, ACADM, ACADS, ACADSB, ACADVL, GCDH, IVD
